Set: PMC6642146-42003 2019 487 MOESM8 ESM.xlsx-Somatic Gene List-TP53 TP53
Species: Homo sapiens
Database: Enrichr library Rummagene transcription factors
Study: PMC6642146
Set type: gene sets mined from supplementary tables of open-access papers
Resource: https://rummagene.com/

Genes (47):
AFF1 AKT1 ATM ATRX BRCA1 BRCA2 CARD11 CCNE1 CD274 CDK4 CDK6 CDKN2A CDKN2B COPS3 CTNNB1 CXCR4 DLG2 EGFR ERBB2 EZR FANCA FAS FASLG IGF1 MDM2
MET MLLT3 MMP2 MMP9 MT-CO2 MTOR NF1 NOTCH1 NTRK1 PDGFRB PIK3CA PTEN RB1 RECQL4 RHOC RUNX2 SMAD4 TGFB1 TNFSF11 TP63 TSC2 TUSC3
